GCSAM
Homo sapiens, miEAA, miRTarBase mature

microRNAs (8):
hsa-miR-155-5p, hsa-miR-27a-3p, hsa-miR-27b-3p, hsa-miR-30a-5p, hsa-miR-30b-5p, hsa-miR-30c-5p, hsa-miR-30d-5p, hsa-miR-30e-5p
